Organism: Mus musculus
Source: Alliance of Genome Resources disease annotations
Evidence codes: IEA electronic annotation; TAS traceable author statement

Associated genes (2):
- Elp3 (elongator acetyltransferase complex subunit 3): implicated via orthology, IEA based on elpc-3 (Cel)
- Elp1 (elongator complex protein 1): implicated, TAS (Elp1<tm1c(KOMP)Wtsi>) PMID:24173031; TAS PMID:22922231; TAS (Elp1<tm1.2Id>) PMID:22922231 | implicated via orthology, IEA based on ELP1 (Hsa), IKI3 (Sce), elpc-1 (Cel)

Disease: familial dysautonomia
A hereditary sensory and autonomic neuropathy characterized by progressive degeneration of sensory and autonomic neurons with congenital or neonatal onset resulting in impaired pain and temperature perception and profound dysautonomia that has material basis in homozygous or compound heterozygous mutation in the ELP1 gene on chromosome 9q31. Common signs and symptoms include gastrointestinal dysfunction with vomiting crises, recurrent aspiration pneumonia, altered sensitivity to pain and temperature, extreme blood pressure variability with postural hypotension, hypotonia, decreased or absent deep tendon reflexes, decreased taste and absence of fungiform papillae of the tongue, alacrima, and early or sudden death.
Identifier: DOID:11589
Synonyms: dominant hereditary sensory neuropathy, type 3; dominant hereditary sensory neuropathy, type III; DYS; familial autonomic nervous dysfunction; FD; hereditary and autonomic neuropathy, type III
Parent terms: is a hereditary sensory and autonomic neuropathy; is a autosomal recessive disease; is a syndrome; is a Primary Dysautonomias
